Organism: Homo sapiens
Source: miEAA, NPInter mature

microRNAs (41):
- hsa-miR-106a-3p
- hsa-miR-106b-3p
- hsa-miR-1197
- hsa-miR-1264
- hsa-miR-1283
- hsa-miR-147b-3p
- hsa-miR-17-3p
- hsa-miR-20a-3p
- hsa-miR-20b-3p
- hsa-miR-221-3p
- hsa-miR-2276-3p
- hsa-miR-2278
- hsa-miR-301a-3p
- hsa-miR-301b-3p
- hsa-miR-302a-3p
- hsa-miR-302b-3p
- hsa-miR-302c-3p
- hsa-miR-302d-3p
- hsa-miR-302e
- hsa-miR-335-3p
- hsa-miR-372-3p
- hsa-miR-373-3p
- hsa-miR-374a-3p
- hsa-miR-4257
- hsa-miR-455-3p
- hsa-miR-487b-3p
- hsa-miR-519d-3p
- hsa-miR-520a-3p
- hsa-miR-520b-3p
- hsa-miR-520c-3p
- hsa-miR-520d-3p
- hsa-miR-520e-3p
- hsa-miR-520f-3p
- hsa-miR-526b-3p
- hsa-miR-545-3p
- hsa-miR-548c-3p
- hsa-miR-548p
- hsa-miR-578
- hsa-miR-588
- hsa-miR-664a-3p
- hsa-miR-93-3p

microRNA set: ZRANB1
